Organism: Homo sapiens
Source: Harmonizome dataset DisGeNET Gene-Disease Associations
Set type: disease
Association: gene-disease associations curated from genetic association studies
Measurement: genetic association by data aggregation from genome-wide association and other genetic association studies

Genes (14):
- LRP2 (LDL receptor related protein 2)
- IRX5 (iroquois homeobox 5)
- ACTB (actin beta)
- COL2A1 (collagen type II alpha 1 chain)
- COL9A1 (collagen type IX alpha 1 chain)
- NPL (N-acetylneuraminate pyruvate lyase)
- GJB2 (gap junction protein beta 2)
- COL11A2 (collagen type XI alpha 2 chain)
- FADD (Fas associated via death domain)
- OPA1 (OPA1 mitochondrial dynamin like GTPase)
- GJB3 (gap junction protein beta 3)
- SLC26A4 (solute carrier family 26 member 4)
- SOBP (sine oculis binding protein homolog)
- FGF3 (fibroblast growth factor 3)

Set: Sensory Hearing Loss
Link: https://www.disgenet.org/browser/0/1/0/C1691779
